Organism: Homo sapiens
Source: miEAA, GO Annotations indirect mature

microRNAs (135):
hsa-miR-4742-3p, hsa-miR-514b-5p, hsa-miR-215-5p, hsa-miR-499b-5p, hsa-miR-130b-5p, hsa-miR-26b-5p, hsa-miR-3976, hsa-miR-579-3p, hsa-miR-940, hsa-miR-483-3p, hsa-miR-155-3p, hsa-miR-183-3p, hsa-miR-4764-3p, hsa-miR-7703, hsa-miR-4252, hsa-miR-510-3p, hsa-miR-939-3p, hsa-miR-3156-5p, hsa-miR-16-5p, hsa-miR-302b-5p, hsa-miR-6808-5p, hsa-miR-877-3p, hsa-miR-3150b-3p, hsa-miR-635, hsa-miR-372-5p,
hsa-miR-3156-3p, hsa-miR-335-3p, hsa-miR-3613-3p, hsa-miR-668-3p, hsa-miR-6856-5p, hsa-miR-616-5p, hsa-miR-539-5p, hsa-miR-34a-5p, hsa-miR-891b, hsa-miR-494-3p, hsa-miR-21-5p, hsa-miR-664b-3p, hsa-miR-8068, hsa-miR-6817-3p, hsa-miR-485-5p, hsa-miR-6884-5p, hsa-miR-5696, hsa-miR-513c-5p, hsa-miR-7159-3p, hsa-miR-665, hsa-miR-1255b-5p, hsa-miR-8485, hsa-miR-193a-5p, hsa-miR-4637, hsa-miR-193b-3p,
hsa-miR-185-5p, hsa-miR-6758-5p, hsa-miR-2392, hsa-miR-642a-5p, hsa-miR-212-5p, hsa-miR-1285-3p, hsa-miR-586, hsa-miR-4301, hsa-miR-3187-5p, hsa-miR-33a-3p, hsa-miR-4644, hsa-miR-181a-2-3p, hsa-miR-340-3p, hsa-miR-1292-3p, hsa-miR-6892-3p, hsa-miR-498-5p, hsa-miR-548al, hsa-miR-487b-5p, hsa-miR-6888-5p, hsa-miR-212-3p, hsa-miR-4649-3p, hsa-miR-502-5p, hsa-miR-7160-5p, hsa-miR-4784, hsa-miR-373-5p,
hsa-miR-191-5p, hsa-miR-192-5p, hsa-miR-7110-3p, hsa-miR-5003-5p, hsa-miR-5189-5p, hsa-miR-508-5p, hsa-miR-486-5p, hsa-miR-17-5p, hsa-miR-4712-3p, hsa-miR-142-3p, hsa-miR-7152-5p, hsa-miR-3929, hsa-miR-4753-3p, hsa-miR-532-3p, hsa-miR-4478, hsa-miR-3692-3p, hsa-miR-3685, hsa-miR-6873-3p, hsa-miR-6512-3p, hsa-miR-4436b-5p, hsa-miR-6827-3p, hsa-miR-6774-5p, hsa-miR-4793-5p, hsa-miR-500b-3p, hsa-miR-20a-5p,
hsa-miR-4306, hsa-miR-6849-3p, hsa-miR-4445-3p, hsa-miR-15a-5p, hsa-miR-766-3p, hsa-miR-1236-3p, hsa-miR-2276-5p, hsa-miR-3189-3p, hsa-miR-376a-3p, hsa-miR-6720-5p, hsa-miR-6893-5p, hsa-miR-1827, hsa-miR-302d-5p, hsa-miR-612, hsa-miR-196a-3p, hsa-miR-4793-3p, hsa-miR-3123, hsa-miR-5006-5p, hsa-miR-1255a, hsa-miR-6777-3p, hsa-miR-4722-5p, hsa-miR-4445-5p, hsa-miR-373-3p, hsa-miR-1265, hsa-miR-661,
hsa-miR-4755-3p, hsa-miR-6860, hsa-miR-371b-5p, hsa-miR-371a-5p, hsa-miR-562, hsa-miR-5186, hsa-miR-200b-5p, hsa-miR-4452, hsa-miR-1266-3p, hsa-miR-6509-3p

microRNA set: podocyte differentiation (GO:0072112)
